Organism: Homo sapiens
Source: DSigDB
Evidence: PubChem bioassay activity

Targets (1):
- AHR (aryl hydrocarbon receptor): Potency 48.5577 uM; AhR Potency (uM) 48.5577 uM

Compound: Pyrimethanil
